GO term: regulation of endocytic recycling
Species: Danio rerio
Database: Gene Ontology annotations
Description: Any process that modulates the frequency, rate or extent of endocytic recycling.
Identifier: GO:2001135
Parent terms: is a regulation of intracellular transport; is a regulation of vesicle-mediated transport
Regulates: regulates endocytic recycling
Child terms with annotated genes: regulation of endosome to plasma membrane protein transport (2); negative regulation of endocytic recycling (1)
Aspect: biological process
Evidence codes: IBA biological aspect of ancestor; IMP mutant phenotype; ISS sequence or structural similarity

Genes annotated directly (3):
- inpp5f (inositol polyphosphate-5-phosphatase F): involved in, ISS; IBA
- rab11fip3 (RAB11 family interacting protein 3 (class II)): involved in, ISS
- rab25a (RAB25, member RAS oncogene family a): acts upstream of or within, IMP PMID:33755014

Further genes annotated to more specific terms (2):
- aldh7a1 (aldehyde dehydrogenase 7 family, member A1)
- gripap1 (GRIP1 associated protein 1)
